Disease: acute kidney tubular necrosis
Species: Xenopus laevis
Database: Alliance of Genome Resources disease annotations
Description: An acute kidney failure that is characterized by necrosis of epithelial tubule cells.
Identifier: DOID:12556
Synonyms: acute renal failure with lesion of tubular necrosis; acute renal failure with tubular necrosis; acute tubular necrosis; acute tubule necrosis; ATN - acute tubular necrosis; Lower Nephron Nephroses
Parent terms: is a acute kidney failure
Evidence codes: IEA electronic annotation

Associated genes (1):
- havcr1.L (hepatitis A virus cellular receptor 1 L homeolog): marker via orthology, IEA based on HAVCR1 (Hsa)
